# GOMF_A1_TYPE_GLYCEROPHOSPHOLIPASE_ACTIVITY

Organism: Mus musculus
Source: MSigDB 2026.2.Mm, GO molecular function

A1-type glycerophospholipase activity

Members (35):
- Pnpla8 (patatin-like phospholipase domain containing 8)
- Pnlip (pancreatic lipase)
- Cel (carboxyl ester lipase)
- Plaat5 (phospholipase A and acyltransferase 5)
- Lpl (lipoprotein lipase)
- Lipc (lipase C, hepatic type)
- Plaat1 (phospholipase A and acyltransferase 1)
- Pla2g4c (phospholipase A2, group IVC (cytosolic, calcium-independent))
- Pnpla6 (patatin-like phospholipase domain containing 6)
- Lipg (lipase G, endothelial type)
- Pla2g4a (phospholipase A2, group IVA (cytosolic, calcium-dependent))
- Enpp2 (ectonucleotide pyrophosphatase/phosphodiesterase 2)
- Gdpd3 (glycerophosphodiester phosphodiesterase domain containing 3)
- Abhd16b (abhydrolase domain containing 16B)
- Abhd12b (abhydrolase domain containing 12B)
- Lypla2 (lysophospholipase 2)
- Pla2g15 (phospholipase A2, group XV)
- Abhd3 (abhydrolase domain containing 3)
- Abhd4 (abhydrolase domain containing 4)
- Gdpd1 (glycerophosphodiester phosphodiesterase domain containing 1)
- Plb1 (phospholipase B1)
- Pla2g4b (phospholipase A2, group IVB (cytosolic))
- Gde1 (glycerophosphodiester phosphodiesterase 1)
- Lypla1 (lysophospholipase 1)
- Plaat3 (phospholipase A and acyltransferase 3)
- Pla1a (phospholipase A1 member A)
- Pla2g4f (phospholipase A2, group IVF)
- Abhd12 (abhydrolase domain containing 12)
- Aspg (asparaginase)
- Pnliprp2 (pancreatic lipase-related protein 2)
- Pnliprp1 (pancreatic lipase related protein 1)
- Pla2g6 (phospholipase A2, group VI)
- Pnpla7 (patatin-like phospholipase domain containing 7)
- Ddhd2 (DDHD domain containing 2)
- Ddhd1 (DDHD domain containing 1)

Exact source: GO:0140322
